Organism: Pseudomonas aeruginosa PAO1
Source: Gene Ontology annotations
Aspect: molecular function
Evidence codes: IDA direct assay; IEA electronic annotation

Genes annotated directly (1):
- pobA: enables, IDA PMID:1910043; IEA

GO term: 4-hydroxybenzoate 3-monooxygenase activity
Catalysis of the reaction: 4-hydroxybenzoate + NADPH + H+ + O2 = protocatechuate + NADP+ + H2O.
Identifier: GO:0018659
Parent terms: is a oxidoreductase activity, acting on paired donors, with incorporation or reduction of molecular oxygen, NAD(P)H as one donor, and incorporation of one atom of oxygen
